Gene set: DNA replication
Organism: Homo sapiens
Source: Harmonizome dataset PANTHER Pathways
Set type: pathway
Association: protein-pathway associations from curated pathways
Measurement: association by literature curation
The cellular metabolic process in which a cell duplicates one or more molecules of DNA. DNA replication begins when specific sequences, known as origins of replication, are recognized and bound by initiation proteins, and ends when the original DNA molecule has been completely duplicated and the copies topologically separated. The unit of replication usually corresponds to the genome of the cell, an organelle, or a virus. The template for replication can either be an existing DNA molecule or RNA. (Gene Ontology, GO_0006260)
Link: http://www.pantherdb.org/pathway/pathDetail.do?clsAccession=P00017

Genes (18):
- DNA2 (DNA replication helicase/nuclease 2)
- H3-4 (H3.4 histone, cluster member)
- H3-5 (H3.5 histone)
- PCNA (proliferating cell nuclear antigen)
- POLA1 (DNA polymerase alpha 1, catalytic subunit)
- POLD1 (DNA polymerase delta 1, catalytic subunit)
- POLD2 (DNA polymerase delta 2, accessory subunit)
- PRIM1 (DNA primase subunit 1)
- RFC1 (replication factor C subunit 1)
- RFC2 (replication factor C subunit 2)
- RFC3 (replication factor C subunit 3)
- RFC4 (replication factor C subunit 4)
- RFC5 (replication factor C subunit 5)
- RNASEH1 (ribonuclease H1)
- RPA2 (replication protein A2)
- TOP1 (DNA topoisomerase I)
- TOP2A (DNA topoisomerase II alpha)
- TOP2B (DNA topoisomerase II beta)
